# regulation of synaptic transmission, dopaminergic

Organism: Bos taurus
Source: Gene Ontology annotations
Aspect: biological process
Evidence codes: IEA electronic annotation

Any process that modulates the frequency, rate or extent of dopaminergic synaptic transmission, the process of communication from a neuron to another neuron across a synapse using the neurotransmitter dopamine.

Genes annotated directly (1):
- CNTNAP4 (contactin associated protein family member 4): involved in, IEA

Further genes annotated to more specific terms (2):
- ARRB2 (arrestin beta 2)
- FLOT1 (flotillin 1)

Identifier: GO:0032225
Parent terms: is a modulation of chemical synaptic transmission
Regulates: regulates synaptic transmission, dopaminergic
Child terms with annotated genes: positive regulation of synaptic transmission, dopaminergic (2)
